GO term: large latent transforming growth factor-beta complex
Species: Mus musculus
Database: Gene Ontology annotations
Description: A protein complex containing latency-associated proteins (LAPs), mature disulphide-linked dimeric TGF-beta, and latent TGF-beta binding proteins (LTBPs). TGF-beta is mostly secreted as part of the large latent complex, and must be subsequently released from the LLC in order to bind to cell surface receptors.
Identifier: GO:0038045
Synonyms: large latent complex; LLC
Parent terms: is a protein-containing complex
Aspect: cellular component
Evidence codes: ISO sequence orthology

Genes annotated directly (1):
- Ltbp1 (latent transforming growth factor beta binding protein 1): part of, ISO
